# anterograde axonal transport

Organism: Homo sapiens
Source: miEAA, miRPathDB GO Biological process mature

microRNAs (5):
hsa-miR-9-5p, hsa-miR-1193, hsa-miR-378a-3p, hsa-miR-214-3p, hsa-miR-423-5p
